Organism: Homo sapiens
Source: Harmonizome dataset DisGeNET Gene-Disease Associations
Set type: disease
Association: gene-disease associations curated from genetic association studies
Measurement: genetic association by data aggregation from genome-wide association and other genetic association studies

Genes (240):
TIE1 RECQL ATR KAT7 BAG1 HTT EXO1 FANCG DECR1 MGMT VPS11 CXCL8 GADD45A PIK3CG ERCC8 LBR EPHB2 ERCC6 GAPDH CDK7 HGF HERC2 PRKDC BCR E2F1
BIVM-ERCC5 GSTM2 ABCB1 ERCC4 CAT HFM1 PTGS2 BRAF XRCC2 NQO1 AHSA1 CRK CDKN1B GSTM1 POLR1G TBC1D9 POMC DDR1 XPA HSP90AA1 HRAS GOT1 SMO MMD PRDX5
ENDOV CRYZ CCND1 TP53 UGT1A10 NR1H2 TSLIG1 FAS MT-CO2 CHD1 PTF1A UGT1A8 BRCA1 XRCC3 SYCP1 PTEN PPP1R1A ADA XRCC4 MTHFR SMUG1 EIF3A UGT1A5 SIRT1 XPC
ERCC2 APEX1 PIK3CB RNF19A ST13 RREB1 ARID2 NPM1 PCNA SLX4 SMG1 MAPK1 ERCC5 CIB1 GTF2H3 MPG XYLT2 UGT1A4 WDR77 ERCC3 HPGDS HPRT1 ASIP GRAP2 IFI44
AIMP2 EIF6 SLC35A2 UBE3B BTN2A2 DEFB103B ICAM1 GSK3B ZNF569 H1-0 KRAS GTF2H5 BCL2 XAB2 ZNF253 USP7 CDK4 ARHGAP24 FUS TGFBR1 IMMT EGFR RAD1 ZNF436 SULT1A1
GTF2H1 UGT1A3 PEA15 MNAT1 CDA KIT CSNK2A1 CRLF3 ATM HIF1A COMT MUS81 NRAS MARCHF1 PDIK1L PIK3CA ATF3 LCE2B MDM2 RRM1 XDH CEP164 CYP2A6 APOBEC3B CSH1
RAD51 NLRP2 PEDS1 TP73 MC1R UGT1A7 ZNF629 XIAP PEDS1-UBE2V1 CIAO2B DDB1 DDB2 CUL4A HSPA9 ODC1 IGF2 PAH TYMS TIMM8A RAD23B ESR1 MAPK14 UGT1A6 CYP1A1 MMP1
PIK3CD PARP1 UGT1A1 NBN UBE2V1 CETN2 CYP1B1 NCAM1 MEPE ZC3H12D CDH1 ERCC1 GTPBP2 LRRC59 ATXN3 PTCH1 RTEL1 MAPK8 GTF2H2 BRIP1 ZNF763 FEN1 RAD23A CHEK1 RAD54L
PTAFR TALDO1 UGT1A9 MPO CATSPER1 ABCC1 USP11 AHR CDKN2A POLDIP2 BAX CCNH DDX11 MYC CSH2 AKT1 XRCC1 GSTP1 CGA TDG VEPH1 OGG1 IRF9 MTRR GSTT1
WDR76 MMS19 LIG4 UGGT1 STAT3 AAGAB TERF2 DEFB103A DHFR MT2A GTF2H4 POLH XAF1 POLQ NAT1

Gene list: Xeroderma Pigmentosum
An autosomal recessive disease that is characterized by a deficiency in the ability to repair ultraviolet damage that has_material_basis_in autosomal recessive inheritance of DNA repair. (Human Disease Ontology, DOID_0050427)
Link: https://www.disgenet.org/browser/0/1/0/C1848410
